microRNA set: mitotic spindle assembly (GO:0090307)
Species: Mus musculus
Database: miEAA, GO Annotations indirect mature

microRNAs (84):
- mmu-let-7b-5p
- mmu-miR-105
- mmu-miR-10a-5p
- mmu-miR-10b-5p
- mmu-miR-1192
- mmu-miR-1194
- mmu-miR-1195
- mmu-miR-1199-5p
- mmu-miR-124-3p
- mmu-miR-129-1-3p
- mmu-miR-129-2-3p
- mmu-miR-129-5p
- mmu-miR-133a-3p
- mmu-miR-136-5p
- mmu-miR-139-5p
- mmu-miR-149-5p
- mmu-miR-150-5p
- mmu-miR-153-3p
- mmu-miR-155-5p
- mmu-miR-15a-5p
- mmu-miR-17-5p
- mmu-miR-181a-5p
- mmu-miR-1896
- mmu-miR-1912-3p
- mmu-miR-1971
- mmu-miR-1981-5p
- mmu-miR-19b-3p
- mmu-miR-205-5p
- mmu-miR-214-3p
- mmu-miR-223-3p
- mmu-miR-24-3p
- mmu-miR-26a-5p
- mmu-miR-290a-5p
- mmu-miR-291a-3p
- mmu-miR-292a-5p
- mmu-miR-294-3p
- mmu-miR-295-3p
- mmu-miR-297a-5p
- mmu-miR-298-5p
- mmu-miR-301b-3p
- mmu-miR-302a-3p
- mmu-miR-302b-3p
- mmu-miR-302d-3p
- mmu-miR-3076-3p
- mmu-miR-3087-3p
- mmu-miR-3089-5p
- mmu-miR-31-5p
- mmu-miR-3100-3p
- mmu-miR-3110-5p
- mmu-miR-3113-5p
- mmu-miR-324-3p
- mmu-miR-331-3p
- mmu-miR-339-5p
- mmu-miR-340-5p
- mmu-miR-344-3p
- mmu-miR-344c-3p
- mmu-miR-3470b
- mmu-miR-3475-3p
- mmu-miR-34b-5p
- mmu-miR-363-5p
- mmu-miR-377-3p
- mmu-miR-3971
- mmu-miR-425-5p
- mmu-miR-431-5p
- mmu-miR-451a
- mmu-miR-466f-3p
- mmu-miR-495-3p
- mmu-miR-5101
- mmu-miR-5125
- mmu-miR-5127
- mmu-miR-5135
- mmu-miR-546
- mmu-miR-665-3p
- mmu-miR-669e-5p
- mmu-miR-677-5p
- mmu-miR-687
- mmu-miR-694
- mmu-miR-706
- mmu-miR-709
- mmu-miR-758-3p
- mmu-miR-761
- mmu-miR-804
- mmu-miR-876-5p
- mmu-miR-9-5p
